Organism: Nakaseomyces glabratus CBS 138
Source: Gene Ontology annotations
Aspect: biological process
Evidence codes: IEA electronic annotation

Genes annotated directly (2):
- BAT1 (branched-chain-amino-acid transaminase BAT1): acts upstream of or within, IEA
- BAT2 (branched-chain-amino-acid transaminase BAT2): acts upstream of or within, IEA

Further genes annotated to more specific terms (3):
- CAGL0B03993g
- CAGL0K03465g
- LEU2 (3-isopropylmalate dehydrogenase)

GO term: branched-chain amino acid metabolic process
The chemical reactions and pathways involving amino acids containing a branched carbon skeleton, comprising isoleucine, leucine and valine.
Identifier: GO:0009081
Synonyms: branched chain family amino acid metabolism
Parent terms: is a amino acid metabolic process; is a carboxylic acid metabolic process
Child terms with annotated genes: L-leucine metabolic process (3); branched-chain amino acid biosynthetic process (4)
